Set: DEAF1
Organism: Homo sapiens
Source: Harmonizome dataset MSigDB Cancer Gene Co-expression Modules
Set type: co-expressed gene
Association: gene-gene associations by co-expression of genes across collections of microarray samples
Measurement: gene expression by microarray or RNA-seq
DEAF1 transcription factor. This gene encodes a zinc finger domain-containing protein that functions as a regulator of transcription. The encoded proteins binds to its own promoter as well as to that of several target genes. Activity of this protein is important in the regulation of embryonic development. Mutations in this gene have been found in individuals with autosomal dominant mental retardation. Alternative splicing results in multiple transcript variants. [provided by RefSeq, Jun 2014] (NCBI Entrez Gene Database, 10522)
Link: http://www.broadinstitute.org/gsea/msigdb/cards/MORF_DEAF1

Genes (83):
GPR107 UPF3A ATP5MC3 IMPDH2 FOXJ2 VDAC2 PRKDC SF3A3 MRPS18B LOC652276 KHSRP AKR7A2 IMMT DKC1 SRP72 TREX2 HADH NDUFS2 VDAC3 RAPGEF2 YARS1 NUDC ANP32A CAMKK2 EIF3I
UBQLN1 MOAP1 PPP1CC IPO7 SAFB DEAF1 MRPS27 GTF2A2 DNAJC11 TMEM184B NPM3 HERC2 ATP5PO G3BP2 AK2 DCTD LSM2 AFG3L2 IARS1 CS FH FAM219A YWHAG FAM168B TOMM70
ESD TXNL4A BLTP1 SDHB CDC50A FBXO9 HDDC2 MAPK8IP3 NAPG FBXW11 XPO7 EPRS1 DDHD2 TRIM44 PABPC4 GPR153 RAB14 UBE2K DCUN1D4 POM121 LRPPRC PTDSS1 NDUFV1 TARS1 USP33
RAD23A GARS1 CDC16 MTREX DNAJB14 HNRNPR NDUFS4 UBQLN2
